Organism: Homo sapiens
Source: GenCC gene-disease validity submissions

Genes (1):
- MKS1 (MKS transition zone complex subunit 1): strong (autosomal recessive, Labcorp Genetics (formerly Invitae)) PMID:17397051 PMID:19466712; definitive (autosomal recessive, Myriad Women's Health)

Disease: Meckel syndrome, type 1
Identifier: MONDO:0009571
